TG(16:1(9Z)/16:1(9Z)/20:4(5Z,8Z,11Z,14Z))[iso3]
Homo sapiens, Harmonizome dataset HMDB Metabolites of Enzymes

Link: http://www.hmdb.ca/metabolites/HMDB05436
Set type: metabolite
Association: protein-metabolite associations by manual literature curation
Measurement: association by literature curation

Genes (30):
- PNPLA4 (patatin like domain 4, phospholipase and triacylglycerol lipase)
- PLIN4 (perilipin 4)
- APOC2 (apolipoprotein C2)
- MOGAT1 (monoacylglycerol O-acyltransferase 1)
- CES1 (carboxylesterase 1)
- PNLIPRP3 (pancreatic lipase related protein 3)
- MGLL (monoglyceride lipase)
- LIPE (lipase E, hormone sensitive type)
- PNPLA3 (patatin like domain 3, 1-acylglycerol-3-phosphate O-acyltransferase)
- MOGAT3 (monoacylglycerol O-acyltransferase 3)
- GPAT3 (glycerol-3-phosphate acyltransferase 3)
- P4HB (prolyl 4-hydroxylase subunit beta)
- PLB1 (phospholipase B1)
- PNLIPRP2 (pancreatic lipase related protein 2 (gene/pseudogene))
- DGAT1 (diacylglycerol O-acyltransferase 1)
- CPT1B (carnitine palmitoyltransferase 1B)
- LIPA (lipase A, lysosomal acid type)
- CPT2 (carnitine palmitoyltransferase 2)
- CPT1A (carnitine palmitoyltransferase 1A)
- LIPG (lipase G, endothelial type)
- LPL (lipoprotein lipase)
- CEL (carboxyl ester lipase)
- PNLIPRP1 (pancreatic lipase related protein 1)
- MTTP (microsomal triglyceride transfer protein)
- LIPC (lipase C, hepatic type)
- PNPLA2 (patatin like domain 2, triacylglycerol lipase)
- LIPF (lipase F, gastric type)
- DGAT2 (diacylglycerol O-acyltransferase 2)
- MOGAT2 (monoacylglycerol O-acyltransferase 2)
- PNLIP (pancreatic lipase)
